# GO0006283 transcription coupled nucleotide excision repair

Organism: Homo sapiens
Source: miEAA, miRWalk GO mature

microRNAs (73):
- hsa-let-7b-5p
- hsa-let-7d-5p
- hsa-let-7e-5p
- hsa-miR-1-3p
- hsa-miR-100-5p
- hsa-miR-103a-3p
- hsa-miR-10a-5p
- hsa-miR-10b-5p
- hsa-miR-1180-3p
- hsa-miR-122-5p
- hsa-miR-1226-3p
- hsa-miR-1229-3p
- hsa-miR-124-3p
- hsa-miR-1260b
- hsa-miR-1268a
- hsa-miR-1296-5p
- hsa-miR-1301-3p
- hsa-miR-130b-3p
- hsa-miR-130b-5p
- hsa-miR-132-3p
- hsa-miR-146a-5p
- hsa-miR-149-5p
- hsa-miR-155-5p
- hsa-miR-15a-5p
- hsa-miR-15b-5p
- hsa-miR-16-5p
- hsa-miR-17-3p
- hsa-miR-17-5p
- hsa-miR-186-5p
- hsa-miR-18a-5p
- hsa-miR-192-5p
- hsa-miR-193b-3p
- hsa-miR-196a-5p
- hsa-miR-19b-3p
- hsa-miR-20a-5p
- hsa-miR-21-5p
- hsa-miR-215-5p
- hsa-miR-222-3p
- hsa-miR-24-3p
- hsa-miR-26a-5p
- hsa-miR-26b-5p
- hsa-miR-296-3p
- hsa-miR-29a-3p
- hsa-miR-30a-5p
- hsa-miR-31-5p
- hsa-miR-320a-3p
- hsa-miR-324-3p
- hsa-miR-324-5p
- hsa-miR-328-3p
- hsa-miR-331-3p
- hsa-miR-335-5p
- hsa-miR-339-5p
- hsa-miR-33a-5p
- hsa-miR-34a-5p
- hsa-miR-378a-5p
- hsa-miR-421
- hsa-miR-423-3p
- hsa-miR-454-3p
- hsa-miR-455-3p
- hsa-miR-484
- hsa-miR-497-5p
- hsa-miR-521
- hsa-miR-615-3p
- hsa-miR-652-3p
- hsa-miR-7-5p
- hsa-miR-744-5p
- hsa-miR-877-3p
- hsa-miR-92a-3p
- hsa-miR-93-5p
- hsa-miR-935
- hsa-miR-98-5p
- hsa-miR-99a-3p
- hsa-miR-99a-5p
